Gene list: orbit (eye disorders)
Species: Homo sapiens
Database: Enrichr library DisGeNET
Set type: genes associated with a disease
Resource: https://www.disgenet.org

Genes (14):
ACHE, BMS1P20, FOXL2, IFNG, IGH, IGHV3-69-1, IGHV3OR16-7, IGLL5, IL10, KIF21A, SFRP1, TG, TSHR, UGDH
